Cell type: Splat_396, allen brain
Species: Homo sapiens
Database: Human Reference Atlas ASCT+B tables
Located in: brain
Organ: allen brain
References: Siletti, Kimberly et al. 2022. "Transcriptomic diversity of cell types across the adult human brain." bioRxiv. https://doi.org/10.1101/2022.10.12.511898; https://doi.org/10.1101/2022.10.12.511898

Gene markers (3):
- LMX1B (LIM homeobox transcription factor 1 beta)
- SEMA3D (semaphorin 3D)
- GATA3 (GATA binding protein 3)
